# X-linked Alport syndrome

Organism: Mus musculus
Source: Alliance of Genome Resources disease annotations
Evidence codes: IEA electronic annotation; TAS traceable author statement

An Alport syndrome that has material basis in mutation in the gene encoding the alpha-5 chain of basement membrane collagen type IV (COL4A5).

Associated genes (1):
- Col4a5 (collagen, type IV, alpha 5): implicated, TAS (Col4a5<em1Keha>) PMID:30582011; TAS (Col4a5<tm1Yseg>) PMID:23707242; TAS (Col4a5<tm1Yseg>) PMID:15153557 | implicated via orthology, IEA based on COL4A5 (Hsa)

Identifier: DOID:0110034
Synonyms: ALPORT SYNDROME 1; ALPORT SYNDROME 1, X-LINKED RECESSIVE; ATS; ATS1; COL4A5-RELATED CONDITION; COL4A5-RELATED DISORDERS
Parent terms: is a X-linked dominant disease; is a Alport syndrome; is a Deafness
